Organism: Homo sapiens
Source: Harmonizome dataset Rummagene Transcription Factor Associations 2026
Set type: transcription factor
Association: gene-transcription factor associations from automated text-mining of biomedical literature
Measurement: association by text-mining

Genes (37):
CSNK2A1 CPXM1 NSFL1C PCED1A SIRPA PTPRA IDH3B PSMF1 SIRPB1 NRSN2 RBFA TXNL4A TBC1D20 STK35 FAM110A SNPH TRIB3 C20orf96 CTDP1 ATP9B HSBP1L1 EBF4 KCNG2 PARD6G ADNP2
SLC66A2 RBCK1 MBP SOX12 SDCBP2 FKBP1A NFATC1 ZCCHC3 ZNF343 VPS16 SNRPB NOP56

Gene list: PMC11216188-peerj-12-17616-s013.pdf-300-ZNF236_ZNF236
Study: PMC11216188
